# dopamine catabolic process

Organism: Gallus gallus
Source: Gene Ontology annotations
Aspect: biological process
Evidence codes: IBA biological aspect of ancestor; IEA electronic annotation

The chemical reactions and pathways resulting in the breakdown of dopamine, a catecholamine neurotransmitter and a metabolic precursor of noradrenaline and adrenaline.

Genes annotated directly (2):
- ALDH2 (aldehyde dehydrogenase 2 family member): involved in, IEA
- DBH (dopamine beta-hydroxylase): involved in, IBA; IEA

Identifier: GO:0042420
Synonyms: dopamine breakdown; dopamine catabolism; dopamine degradation
Parent terms: is a dopamine metabolic process; is a catecholamine catabolic process
